Phenotype: resistance to chemicals: increased (m-fluoro-L-phenylalanine)
Species: Saccharomyces cerevisiae S288C
Database: Saccharomyces Genome Database phenotype annotations
Parent terms: is a resistance to chemicals: increased

Genes whose perturbation gives this phenotype (1):
- PTR3 (Ptr3p): null, classical genetics PMID:9701822
